Organism: Homo sapiens
Source: Enrichr library Virus-Host PPI P-HIPSTer 2020
Set type: human proteins that interact, or are predicted to interact, with a virus or viral protein
Resource: http://phipster.org/

Genes (19):
APP, ARHGEF4, BAG3, CTNNB1, DNM1, GRB2, HBM, HBQ1, NPM1, SFN, SRC, STAT1, STAT3, YWHAB, YWHAE, YWHAG, YWHAH, YWHAQ, YWHAZ

Gene list: Murray Valley encephalitis virus pre-membrane protein prM
